Cell type: Myeloid cell, Blood vessel, Colorectal Cancer
Species: Homo sapiens
Database: CellMarker 2.0
Cell Ontology: CL:0000763
Papers: VEGFR4 + Metastasis-Associated Macrophages Contribute to Metastatic Angiogenesis and Influence Colorectal Cancer Patient Outcome. Clinical cancer research : an official journal of the American Association for 2019 (PMID 31239322)
Tissue: Blood vessel
Condition: Colorectal Cancer

Marker genes (1):
- ITGAM (integrin subunit alpha M): review (PMID 31239322)
